Organism: Danio rerio
Source: Alliance of Genome Resources disease annotations
Evidence codes: IEA electronic annotation

Associated genes (8):
- mmp9 (matrix metallopeptidase 9): marker via orthology, IEA based on Mmp9 (Rno)
- hif1aa (hypoxia inducible factor 1 subunit alpha a): marker via orthology, IEA based on Hif1a (Rno)
- ngb (neuroglobin): marker via orthology, IEA based on Ngb (Rno)
- vegfab (vascular endothelial growth factor Ab): marker via orthology, IEA based on Vegfa (Rno)
- vegfaa (vascular endothelial growth factor Aa): marker via orthology, IEA based on Vegfa (Rno)
- ptger4a (prostaglandin E receptor 4 (subtype EP4) a): marker via orthology, IEA based on Ptger4 (Rno)
- hmox1a (heme oxygenase 1a): marker via orthology, IEA based on Hmox1 (Rno)
- hif1ab (hypoxia inducible factor 1 subunit alpha b): marker via orthology, IEA based on Hif1a (Rno)

Disease: retinal ischemia
An ischemia that is characterized by restriction in blood supply to the retina.
Identifier: DOID:12510
Parent terms: is a retinal vascular disease; is a ischemia
